Disease: peroxisome biogenesis disorder 13A
Species: Mus musculus
Database: Alliance of Genome Resources disease annotations
Description: A Zellweger syndrome that has material basis in homozygous mutation in the PEX14 gene on chromosome 1p36.
Identifier: DOID:0080487
Synonyms: PBD13A; peroxisome biogenesis disorder 13A (Zellweger); PEX14-RELATED CONDITION
Parent terms: is a peroxisomal biogenesis disorder; is a Zellweger syndrome
Evidence codes: IEA electronic annotation

Associated genes (1):
- Pex14 (peroxisomal biogenesis factor 14): implicated via orthology, IEA based on PEX14 (Hsa), Pex14 (Dme)
